acetyl-CoA C-acetyltransferase activity
Drosophila melanogaster, Gene Ontology annotations

Catalysis of the reaction: 2 acetyl-CoA = CoA + acetoacetyl-CoA.

Identifier: GO:0003985
Parent terms: is a acetyl-CoA C-acyltransferase activity; is a C-acetyltransferase activity
Aspect: molecular function
Evidence codes: IBA biological aspect of ancestor; IEA electronic annotation; ISS sequence or structural similarity

Genes annotated directly: enables, IEA; ISS; IBA (4):
- Acat1 (Acetyl-CoA acetyltransferase 1)
- Mtpbeta (Mitochondrial trifunctional protein beta subunit)
- Acat2 (Acetyl-CoA acetyltransferase 2)
- yip2 (yippee interacting protein 2)
